# Masitinib

Organism: Homo sapiens
Source: DSigDB
Evidence: text mining of abstracts

Genes named with it (1):
- KIT (KIT proto-oncogene, receptor tyrosine kinase): PMID 20026421, 20211560, 21480930, 21480930, 21314730, 23466652
